Organism: Aspergillus nidulans FGSC A4
Source: Gene Ontology annotations
Aspect: molecular function
Evidence codes: IBA biological aspect of ancestor; IEA electronic annotation

Genes annotated directly (3):
- ANIA_05031: enables, IBA; IEA
- ANIA_06499: enables, IBA; IEA
- ANIA_06717: enables, IBA; IEA

GO term: L-malate dehydrogenase (NAD+) activity
Catalysis of the reaction: (S)-malate + NAD+ = oxaloacetate + NADH + H+.
Identifier: GO:0030060
Synonyms: NAD-L-malate dehydrogenase activity
Parent terms: is a malate dehydrogenase activity; is a oxidoreductase activity, acting on the CH-OH group of donors, NAD or NADP as acceptor
